Organism: Mus musculus (genes given as human orthologs)
Source: Harmonizome dataset MPO Gene-Phenotype Associations
Set type: phenotype
Association: gene-phenotype associations from phenotyping studies of knockout mice
Measurement: association by various assays depending on phenotype

Genes (10):
- GPX4 (glutathione peroxidase 4)
- ENO4 (enolase 4)
- TEKT4 (tektin 4)
- SEPTIN4 (septin 4)
- AKAP4 (A-kinase anchoring protein 4)
- NEURL1 (neuralized E3 ubiquitin protein ligase 1)
- SPAG6 (sperm associated antigen 6)
- DPY19L2 (dpy-19 like 2)
- MNS1 (meiosis specific nuclear structural 1)
- PPP1CC (protein phosphatase 1 catalytic subunit gamma)

Gene list: abnormal sperm principal piece morphology
any structural anomaly in the segment of the sperm flagellum where the mitochondrial sheath ends and the outer dense fibers (ODFs) associated with outer axonemal doublets 3 and 8 are replaced by the 2 longitudinal columns of the fibrous sheath (FS) which run the length of the principal piece and are stabilized by circumferential ribs; the principal piece makes up ~2/3 of the length of the sperm flagellum and is defined by the presence of the FS and of only 7 (rather than 9) ODFs which taper and then terminate near the distal end of the principal piece (Mammalian Phenotype Ontology, MP_0009836)
Link: http://www.informatics.jax.org/searches/Phat.cgi?id=MP:0009836
